Oceanodroma microsoma: curated Gene Ontology annotations
Source: UniProt-GOA
Evidence codes: ISS sequence or structural similarity

mitochondrial inner membrane (cellular component, GO:0005743)
- MT-CYB (Cytochrome b): located in, ISS
